Disease: lymphatic system disease
Species: Drosophila melanogaster
Database: Alliance of Genome Resources disease annotations
Description: An immune system disease that is located in the lymphatic system.
Identifier: DOID:75
Synonyms: disease of lympoid system; disorder of lymphatic system; disorder of lymph node and lymphatics; disorder of lymphoid system; lymphangiopathy; lymphatic disease
Parent terms: is a immune system disease; is a Hemic and Lymphatic Diseases
Child terms with annotated genes: lymphatic system cancer (234); Hennekam syndrome (2); lymphoproliferative syndrome (267); splenic disease (32); histiocytosis (17); lymphedema (16); thymus gland disease (6); Lymphatic Abnormalities (32); Lymphangiectasis (2); lymph node disease (8)
Further genes annotated only to more specific terms: 346
Evidence codes: IEA electronic annotation

Associated genes (83):
- Hml (Hemolectin): marker via orthology, IEA based on MUC5AC (Hsa)
- Pa1 (PTIP associated 1): marker via orthology, IEA based on PAGR1 (Hsa)
- btl (breathless): implicated via orthology, IEA based on FGFR2 (Hsa)
- Skp2 (S-phase kinase-associated protein 2): marker via orthology, IEA based on SKP2 (Hsa)
- mnd (minidiscs): marker via orthology, IEA based on SLC7A5 (Hsa)
- CG4887 (uncharacterized protein): implicated via orthology, IEA based on RBM10 (Hsa)
- CycE (Cyclin E): marker via orthology, IEA based on CCNE1 (Hsa)
- Meltrin (meltrin): implicated via orthology, IEA based on ADAM28 (Hsa)
- G9a (G9a): marker via orthology, IEA based on EHMT2 (Hsa)
- CAH9 (Carbonic anhydrase 9): marker via orthology, IEA based on CA9 (Hsa)
- D (Dichaete): marker via orthology, IEA based on SOX2 (Hsa)
- Timp (Tissue inhibitor of metalloproteases): marker via orthology, IEA based on TIMP1 (Hsa), TIMP3 (Hsa), TIMP4 (Hsa)
- Sb (Stubble): marker via orthology, IEA based on ST14 (Hsa)
- CG7497 (uncharacterized protein): marker via orthology, IEA based on PTGER2 (Hsa)
- CG7054 (uncharacterized protein): marker via orthology, IEA based on PEBP1 (Hsa)
- Med (Medea): marker via orthology, IEA based on SMAD4 (Hsa)
- CG6180 (uncharacterized protein): marker via orthology, IEA based on PEBP1 (Hsa)
- Fak (Focal adhesion kinase): marker via orthology, IEA based on PTK2 (Hsa)
- JhI-21 (Juvenile hormone Inducible-21): marker via orthology, IEA based on SLC7A5 (Hsa)
- CG17919 (uncharacterized protein): marker via orthology, IEA based on PEBP1 (Hsa)
- Brd7-9 (Bromodomain containing 7/9): marker via orthology, IEA based on BRD7 (Hsa)
- dl (dorsal): marker via orthology, IEA based on RELA (Hsa)
- arm (armadillo): marker via orthology, IEA based on CTNNB1 (Hsa)
- Nos (Nitric oxide synthase): implicated via orthology, IEA based on NOS3 (Hsa)
- Cyt-c-p (Cytochrome c proximal): implicated via orthology, IEA based on CYCS (Hsa)
- RunxB (Runt related B): marker via orthology, IEA based on RUNX1 (Hsa)
- Tl (Toll): marker via orthology, IEA based on TLR4 (Hsa)
- CG30016 (uncharacterized protein): marker via orthology, IEA based on TTR (Hsa)
- Lkb1 (Lkb1 kinase): marker via orthology, IEA based on STK11 (Hsa)
- p53 (p53): implicated via orthology, IEA based on TP53 (Hsa)
- smo (smoothened): marker via orthology, IEA based on SMO (Hsa)
- dap (dacapo): marker via orthology, IEA based on CDKN1B (Hsa)
- Np (Notopleural): marker via orthology, IEA based on ST14 (Hsa)
- smal (smoke alarm): marker via orthology, IEA based on DDR1 (Hsa) | implicated via orthology, IEA based on DDR2 (Hsa)
- Eph (Eph receptor tyrosine kinase): implicated via orthology, IEA based on ephb4a (Dre) | marker via orthology, IEA based on EPHA2 (Hsa)
- Dif (Dorsal-related immunity factor): marker via orthology, IEA based on RELA (Hsa)
- Egfr (Epidermal growth factor receptor): marker via orthology, IEA based on ERBB4 (Hsa); IEA based on ERBB2 (Hsa), ERBB4 (Hsa); IEA based on ERBB2 (Hsa), ERBB3 (Hsa), ERBB4 (Hsa)
- Tehao (tehao): marker via orthology, IEA based on TLR4 (Hsa)
- WDR79 (WD repeat domain 79): marker via orthology, IEA based on WRAP53 (Hsa)
- awd (abnormal wing discs): marker via orthology, IEA based on NME1 (Hsa), NME2 (Hsa)
- rictor (rapamycin-insensitive companion of Tor): marker via orthology, IEA based on RICTOR (Hsa)
- CycD (Cyclin D): marker via orthology, IEA based on CCND2 (Hsa)
- Rho1 (Rho1): marker via orthology, IEA based on RHOA (Hsa)
- Pten (Phosphatase and tensin homolog): marker via orthology, IEA based on PTEN (Hsa)
- B-H1 (BarH1): marker via orthology, IEA based on BARHL2 (Hsa)
- RunxA (Runt related A): marker via orthology, IEA based on RUNX1 (Hsa)
- ldd (lipid droplet defective): implicated via orthology, IEA based on ABCA13 (Hsa)
- CG10298 (uncharacterized protein): marker via orthology, IEA based on PEBP1 (Hsa)
- Pdk1 (Phosphoinositide-dependent kinase 1): marker via orthology, IEA based on PDPK1 (Hsa)
- Det (Deterin): marker via orthology, IEA based on BIRC5 (Hsa)
- CAH7 (Carbonic anhydrase 7): marker via orthology, IEA based on CA9 (Hsa)
- Pebp1 (Phosphatidylethanolamine-binding protein 1): marker via orthology, IEA based on PEBP1 (Hsa)
- Ddr (Discoidin domain receptor): marker via orthology, IEA based on DDR1 (Hsa) | implicated via orthology, IEA based on DDR2 (Hsa)
- CG4332 (uncharacterized protein): marker via orthology, IEA based on CLPTM1L (Hsa)
- spel1 (spellchecker1): marker via orthology, IEA based on MSH2 (Hsa)
- Ogg1 (8-oxoguanine DNA glycosylase): implicated via orthology, IEA based on OGG1 (Hsa)
- Ret (Ret oncogene): marker via orthology, IEA based on RET (Hsa)
- Muc12Ea (Mucin 12Ea): marker via orthology, IEA based on MUC1 (Hsa)
- B-H2 (BarH2): marker via orthology, IEA based on BARHL2 (Hsa)
- mys (myospheroid): marker via orthology, IEA based on ITGB1 (Hsa)
- Muc11A (Mucin 11A): marker via orthology, IEA based on MUC1 (Hsa)
- Pi3K92E (Phosphatidylinositol 3-kinase 92E): marker via orthology, IEA based on PIK3CB (Hsa)
- Gpxl (Glutathione peroxidase-like): implicated via orthology, IEA based on GPX3 (Hsa)
- Pvr (PDGF- and VEGF-receptor related): marker via orthology, IEA based on CSF1R (Hsa)
- gig (gigas): marker via orthology, IEA based on TSC2 (Hsa)
- MTA1-like (Metastasis associated 1-like): marker via orthology, IEA based on MTA1 (Hsa)
- Btk (Bruton tyrosine kinase): marker via orthology, IEA based on BTK (Hsa)
- alpha-Cat (alpha Catenin): marker via orthology, IEA based on CTNNA1 (Hsa)
- Cbl (Cbl proto-oncogene): marker via orthology, IEA based on CBL (Hsa), CBLB (Hsa)
- Dsp1 (Dorsal switch protein 1): marker via orthology, IEA based on Hmgb1 (Rno)
- fkh (fork head): marker via orthology, IEA based on FOXA1 (Hsa)
- Sod2 (Superoxide dismutase 2 (Mn)): marker via orthology, IEA based on SOD2 (Hsa)
- trr (trithorax-related): marker via orthology, IEA based on KMT2D (Hsa)
- htl (heartless): implicated via orthology, IEA based on FGFR2 (Hsa)
- Bsg (Basigin): marker via orthology, IEA based on BSG (Hsa)
- LanB2 (Laminin B2): marker via orthology, IEA based on LAMC2 (Hsa)
- lz (lozenge): marker via orthology, IEA based on RUNX1 (Hsa)
- Cyt-c-d (Cytochrome c distal): implicated via orthology, IEA based on CYCS (Hsa)
- RhoGAPp190 (Rho GTPase activating protein p190): marker via orthology, IEA based on ARHGAP5 (Hsa)
- CG4896 (uncharacterized protein): implicated via orthology, IEA based on RBM10 (Hsa)
- CG32536 (uncharacterized protein): marker via orthology, IEA based on EBAG9 (Hsa)
- siz (schizo): marker via orthology, IEA based on IQSEC1 (Hsa)
- Pvf1 (PDGF- and VEGF-related factor 1): marker via orthology, IEA based on PDGFA (Hsa), PDGFB (Hsa)
